Compounds and their targets, DGIdb
Organism: Homo sapiens

PMID25666693-Compound-95: TRPV1 (TTD)
PF-3864086: TRPV1 (TTD)
CA-011: TRPV1 (TTD)
PMID25666693-Compound-1: TRPV1 (TTD)
PMID25666693-Compound-102: TRPV1 (TTD)
PMID25666693-Compound-104: TRPV1 (TTD)
PMID25666693-Compound-109: TRPV1 (TTD)
PMID25666693-Compound-110: TRPV1 (TTD)
PMID25666693-Compound-115: TRPV1 (TTD)
PMID25666693-Compound-116: TRPV1 (TTD)
PMID25666693-Compound-129: TRPV1 (TTD)
PMID25666693-Compound-13: TRPV1 (TTD)
PMID25666693-Compound-132: TRPV1 (TTD)
PMID25666693-Compound-136: TRPV1 (TTD)
PMID25666693-Compound-139: TRPV1 (TTD)
PMID25666693-Compound-141: TRPV1 (TTD)
PMID25666693-Compound-147: TRPV1 (TTD)
PMID25666693-Compound-154: TRPV1 (TTD)
PMID25666693-Compound-159: TRPV1 (TTD)
PMID25666693-Compound-16: TRPV1 (TTD)
PMID25666693-Compound-160: TRPV1 (TTD)
PMID25666693-Compound-161: TRPV1 (TTD)
PMID25666693-Compound-162: TRPV1 (TTD)
PMID25666693-Compound-23: TRPV1 (TTD)
PMID25666693-Compound-26: TRPV1 (TTD)
PMID25666693-Compound-27: TRPV1 (TTD)
PMID25666693-Compound-29: TRPV1 (TTD)
PMID25666693-Compound-32: TRPV1 (TTD)
PMID25666693-Compound-34: TRPV1 (TTD)
PMID25666693-Compound-35: TRPV1 (TTD)
PMID25666693-Compound-4: TRPV1 (TTD)
PMID25666693-Compound-52: TRPV1 (TTD)
PMID25666693-Compound-53: TRPV1 (TTD)
PMID25666693-Compound-58: TRPV1 (TTD)
PMID25666693-Compound-6: TRPV1 (TTD)
PMID25666693-Compound-61: TRPV1 (TTD)
PMID25666693-Compound-67: TRPV1 (TTD)
PMID25666693-Compound-72: TRPV1 (TTD)
PMID25666693-Compound-73: TRPV1 (TTD)
PMID25666693-Compound-78: TRPV1 (TTD)
